# NELFE CH12.LX mm9

Organism: Mus musculus
Source: Enrichr library ENCODE TF ChIP-seq 2015
Set type: target genes near binding peaks of a transcription factor in ChIP experiments
Resource: http://genome.ucsc.edu/ENCODE/downloads.html

Genes (2000):
0610040B10Rik, 1110019D14Rik, 1110038F14Rik, 1110046J04Rik, 1110065P20Rik, 1600012H06Rik, 1700001G11Rik, 1700007L15Rik, 1700065D16Rik, 1700066M21Rik, 1700102H20Rik, 1810014B01Rik, 2010109A12Rik, 2210016L21Rik, 2210408I21Rik, 2300009A05Rik, 2310009B15Rik, 2310011J03Rik, 2310034G01Rik, 2410004B18Rik, 2610005L07Rik, 2610008E11Rik, 2610035D17Rik, 2810021J22Rik, 2810408I11Rik,
2900009J06Rik, 2900076A07Rik, 2900097C17RIK, 3110070M22Rik, 3300002I08Rik, 4732491K20Rik, 4930405A21Rik, 4930455D15Rik, 4930465K10Rik, 4930520O04Rik, 4930558J18Rik, 4930583K01Rik, 4933433G15Rik, 5730409E04Rik, 6030458C11Rik, 6330418K02Rik, 6530402F18Rik, 8430429K09Rik, 9130401M01Rik, 9330151L19Rik, 9330159M07Rik, 9430038I01Rik, 9430091E24Rik, 9530051G07Rik, 9530082P21Rik,
A330069E16Rik, A430033K04Rik, A530088E08Rik, A630066F11Rik, A730017L22Rik, A930015D03Rik, AA414768, Aaas, Aacs, Aar2, Aars1, Aarsd1, Abca5, Abcb10, Abcb8, Abcd4, Abce1, Abcf1, Abcf2, Abcg2, Abhd1, Abhd11os, Abhd14b, Abhd4, Abhd6,
Abhd8, Abl2, Abraxas1, Abtb2, Abtb3, Acad10, Acads, Acadsb, Acat1, Acbd6, Accs, Acd, Acer3, Acox1, Acsl3, Actr10, Actr3b, Acvr2a, Acyp1, Adam9, Adamts10, Adamtsl5, Adarb1, Adck1, Adh5,
Adipor1, Adm, Adnp2, Aen, Afap1, Afg3l2, Ahnak, Ahsa2, AI837181, Aimp2, Ak4, Akap1, Akap9, Akip1, Akr1c13, Akr1e1, Akr7a5, Alas1, Aldh16a1, Aldh4a1, Alg1, Alg13, Alg2, Alg5, Alg9,
Alms1, Amacr, Amn1, Anapc5, Ankle2, Ankrd16, Ankrd27, Ankrd35, Ankrd39, Ankrd44, Anks3, Anln, Antkmt, Anxa11, Ap1g1, Ap2a2, Ap2b1, Ap2s1, Ap3d1, Ap4e1, Api5, Appl2, Aqp11, Arb2a, Arel1,
Arhgap12, Arhgap19, Arhgap26, Arhgap4, Arhgap45, Arhgap9, Arid3a, Arl15, Arl2, Arl4d, Arl6ip4, Arln, Armc6, Armc8, Armcx4, Arpc3, Arrdc3, Arvcf, Asb1, Asb6, Ascc2, Asnsd1, Asrgl1, Aste1, Atad2,
Atad2b, Atad3a, Atad5, Atf7, Atg16l2, Atg3, Atg7, Atl2, Atmin, Atox1, Atp10d, Atp11b, Atp13a2, Atp23, Atp5mf, Atp5po, Atp6v0b, Atp6v1e1, Atrip, Aven, AW209491, B230119M05Rik, B330016D10Rik, B3galt4, B3gat3,
B4galt5, B4galt6, Babam2, Bach1, Bag2, Bag5, Bak1, Bambi-ps1, Bbs12, Bbx, BC005561, BC017158, BC029722, BC030867, BC037034, BC053749, BC090627, Bcl2, Bcl2a1b, Bcl2l12, Bcl2l13, Bcl7a, Bclaf1, Bclaf3, Becn1,
Bet1, Bfar, Bkgd, Blvra, Blzf1, Bmi1, Bola3, Bphl, Bpnt1, Brca2, Brms1l, Brwd1, Bscl2, Btbd8, Btbd9, Bub1, Bub3, C030006K11Rik, C130036L24Rik, C130060C02Rik, C1galt1c1, C1qbp, C330018D20Rik, C87436, C920009B18Rik,
C920021L13Rik, Caap1, Cab39, Cab39l, Cabyr, Cacfd1, Calr, Calr3, Caml, Capn7, Capns1, Card11, Card19, Carinh, Casp8ap2, Casp9, Catsperd, Cbarp, Cbr1, Cbx1, Ccdc112, Ccdc124, Ccdc127, Ccdc138, Ccdc142,
Ccdc15, Ccdc157, Ccdc159, Ccdc174, Ccdc177, Ccdc181, Ccdc191, Ccdc25, Ccdc32, Ccdc57, Ccdc62, Ccdc66, Ccdc69, Ccdc71, Ccdc83, Ccdc85b, Ccdc87, Ccdc97, Ccl25, Ccnb1, Ccnd3, Ccndbp1, Ccni, Ccs, Ccser2,
Ccz1, Cd151, Cd19, Cd22, Cd274, Cd37, Cd72, Cd9, Cdc14a, Cdc37, Cdc42, Cdc6, Cdca2, Cdca4, Cdca8, Cdk10, Cdk18, Cdk5rap1, Cdk5rap3, Cdk7, Cdkn1a, Cdkn2aip, Cdyl2, Ceacam1, Cebpg,
Cenpe, Cenph, Cenpw, Cep128, Cep131, Cep152, Cep295, Cep41, Cep63, Cep68, Cep70, Cep85l, Cetn2, Cfap20, Cfap61, Chac2, Chchd1, Chchd5, Cherp, Chkb, Chlsn, Chmp1b, Chmp2a, Chordc1, Chst12,
Chtop, Ciao3, Cib1, Cipc, Cisd3, Clasp1, Clasp2, Clcc1, Clcn5, Clcn7, Clec16a, Clec2i, Clk2, Cln6, Clns1a, Cltb, Clu, Clybl, Cmc1, Cmpk1, Cmss1, Cmtm6, Cnot11, Cnst, Coa6,
Coa8, Cog2, Cog3, Cog7, Coil, Commd10, Commd3, Commd6, Commd8, Copb2, Cops7b, Cops8, Coq10b, Coq9, Coro1c, Coro7, Cox11, Cox6b1, Cox7a1, Cox7b, Cox7c, Cox8a, Cplane2, Cpm, Cpne1,
Cpne3, Cpsf1, Cpt1a, Cpt2, Crebl2, Cript, Crk, Crocc, Crtc1, Cry2, Cse1l, Csf2rb, Csnk1d, Csnk1e, Csnk1g3, Cstb, Cstf2t, Ctnnb1, Ctnnbl1, Ctu2, Cutc, Cxxc1, Cxxc5, Cyb5r1, Cyc1,
Cyp20a1, Cyp4f16, Cyp51, Cyren, Cyth3, D930048N14Rik, Dancr, Dapk2, Dbf4, Dbi, Dbr1, Dcaf8, Dclk2, Dclre1b, Dclre1c, Dcp2, Dctn2, Dctn3, Dctn5, Dcxr, Ddit4l, Ddost, Ddx21, Ddx24, Ddx28,
Ddx47, Ddx5, Ddx52, Dedd, Dennd11, Depdc5, Depdc7, Derl3, Desi2, Dffa, Dgcr6, Dgkq, Dhrs1, Dhrs7, Dhx15, Dhx16, Dhx33, Dhx36, Dhx37, Dhx9, Diaph3, Dio1, Dip2b, Dkc1, Dlec1,
Dmac1, Dnaaf10, Dnaaf4, Dnaja4, Dnajb12, Dnajb9, Dnajc1, Dnajc17, Dnajc18, Dnajc21, Dnajc25, Dnajc30, Dnajc5, Dnajc8, Dnal1, Dnmbp, Dnmt3b, Dnph1, Dock10, Dolk, Dpcd, Dpf2, Dph7, Dpm3, Dpp3,
Dpp9, Dscc1, Dtd2, Dus2, Dus4l, Dusp11, Dusp23, Dxo, Dync1h1, Dync2li1, Dynlrb1, Dynlt1b, E230016M11Rik, E2f2, E2f4, Eaf1, Ebpl, Echdc3, Ecsit, Edc3, Edem2, Eef1a1, Eef1d, Eef2, Eefsec,
Efhd2, Efr3a, Eftud2, Egr1, Ehbp1l1, Ehd2, Ehd3, Ehhadh, Eif1b, Eif2ak2, Eif2ak4, Eif2b3, Eif2b4, Eif2s2, Eif3a, Eif3d, Eif3g, Eif3i, Eif3m, Eif4e3, Elac2, Elp4, Elp6, Emc10, Emc3,
Emc7, Emc9, Emg1, Enc1, Eno2, Eno4, Entpd5, Entpd6, Entpd7, Entr1, Eogt, Eola1, Epn1, Erbin, Ercc1, Ercc4, Ercc6l, Ergic3, Erlec1, Erp44, Esco2, Esd, Espl1, Ess2, Etfbkmt,
Etfrf1, Exo1, Exoc4, Exog, Exosc1, Exosc2, Exosc4, Exosc9, Extl1, Ezh1, Faah, Faap100, Fahd2a, Fam107b, Fam114a2, Fam117a, Fam133b, Fam149b, Fam161b, Fam174a, Fam199x, Fam20b, Fam32a, Fam43a, Fam89a,
Fam91a1, Fam98b, Fancd2, Fars2, Farsa, Fbxl12os, Fbxl14, Fbxl18, Fbxl20, Fbxo21, Fbxo22, Fbxo28, Fbxo47, Fbxw5, Fbxw8, Fcf1, Fcho2, Fdx2, Fdxacb1, Ferry3, Fes, Fggy, Fgl2, Fh1, Fhl3,
Fhod3, Fibp, Fig4, Fkbp1a, Fkbp3, Fktn, Flnb, Flot2, Flt3l, Fmn2, Fmnl3, Fmo5, Fmr1os, Focad, Fos, Foxj3, Foxk1, Foxo1, Foxs1, Fpgt, Frg1, Fscn1, Fuca2, Fuz, Fzd6,
G6pc3, Gabpb2, Gadd45g, Galnt12, Galnt2, Galnt4, Ganab, Gars1, Gatd3a, Gba1, Gbp8, Gca, Gcc1, Gcdh, Gch1, Gchfr, Gde1, Gdpd1, Gem, Gen1, Gfer, Gfm1, Gfus, Gga2, Gga3,
Ggh, Ggnbp1, Ggt7, Gigyf2, Gle1, Glg1, Glrx, Cycs, Gm10785, Gm13544, Gm14634, Gm15850, Gm16386, Gm19710, Gm20324, Gm20756, Gm2518, Gm3604, Gm4013, Gm4532, Gm5124, Gm6787, Gm805, Gm9895, Gmcl1,
Gna12, Gnptg, Golga3, Golm2, Gopc, Gosr2, Gpaa1, Gpam, Gpank1, Gpat4, Gpatch11, Gpatch2, Gpn2, Gprasp3, Gpsm1, Gpsm2, Gpsm3, Grhpr, Grsf1, Gsdmd, Gtf2f2, Gtf3c2, Gtf3c3, Gtse1, Guf1,
Guk1, Gyg1, Gzf1, H2-Ab1, H2-M10.1, H2-Q5, H2-Q6, H2-Q8, H2-T11-ps, H2-T23, H2ac15, H2ac25, H2aj, H3c8, H4c11, Hadhb, Haus1, Haus5, Haus6, Hbs1l, Hcfc1r1, Hcfc2, Hcn3, Hddc3, Hdgf,
Hdhd2, Helz2, Herc1, Hexb, Hgh1, Hibch, Hint2, Hirip3, Hltf, Hmces, Hmga1, Hmgb3, Hmgcl, Hmgn3, Hmgn5, Hmgxb3, Hnrnpll, Hoxc4, Hoxd3os1, Hps4, Hps6, Hs1bp3, Hspa4, Hspg2, Hsph1,
Htatsf1, Hus1b, Huwe1, Hycc1, Hypk, Dap, Ibtk, Ice2, Icmt, Idh2, Idh3g, Idua, Ier5, Ier5l, Ifi27l2a, Ifi35, Ift25, Imp3, Igf2r, Ighmbp2, Igsf3, Ikbkb, Il2rb, Il4ra, Il6ra,
Ilf2, Immp2l, Impact, Incenp, Inf2, Ing5, Inpp5b, Inpp5d, Ints1, Ints11, Ints2, Ints3, Ints5, Ints8, Ipo4, Ipo9, Ipp, Irak2, Isoc2b, Isy1, Isyna1, Itch, Itgav, Itgb3, Itm2c,
Itpkb, Itpr1, Itprip, Iws1, Jmjd7, Jmjd8, Jtb, Junb, Kansl3, Kars1, Kat14, Kat2a, Kat7, Katnal1, Katnal2, Kcna3, Kcnk5, Kcnq1ot1, Kctd18, Kctd7, Kdelr3, Kdm4a, Kdm5b, Kdm5d, Khsrp,
Kif13b, Kif18b, Kif20a, Mpp1, Kif23, Kif3a, Kif3b, Kiss1r, Klf11, Klf5, Klhl11, Klhl17, Klhl20, Klhl36, Klhl7, Klhl8, Knl1, Kpna6, Krtcap2, Ksr2, Kti12, Lag3, Lage3, Lamp2, Lars2,
Lasp1, Lax1, Lbr, Lekr1, Lemd2, Leng8, Letm1, Lias, Lig3, Limk2, Lims1, Tgs1, Lins1, Lipa, Llph, Lmbr1l, Lmf1, LOC100503496, Lrba, Lrig2, Lrpap1, Lrrc40, Lrrc58, Lrriq3, Lsm14a,
Lsp1, Lss, Ltn1, Luc7l3, Ly6d, Ly9, Ly96, Lynx1, Lyrm2, Mab21l3, Macf1, Macroh2a1, Mafb, Mageh1, Maip1, Mak16, Maml3, Man2b1, Manbal, Map2k4, Map3k12, Map3k20, Mapkapk3, Marchf7, Marcksl1,
Mark2, Mastl, Mat2a, Mbd1, Mbd5, Mbnl2, Mcm2, Mcu, Mdn1, Meaf6, Mecr, Med10, Med15, Med21, Med24, Med25, Med7, Med9os, Metap1, Mettl16, Mettl18, Mettl22, Mettl25b, Mettl8, Mfap1a,
Mfap3, Mfap3l, Mfge8, Mfhas1, Mfn2, Mfsd1, Micos10, Mid1ip1, Mief1, Mif4gd, Miip, Milr1, Mir3960, Mir5122, Mir762, Mis18a, Mkln1os, Mmab, Mob1a, Mocs2, Mon1b, Mon2, Mpeg1, Mpv17, Mre11a,
Mrnip, Mrpl10, Mrpl13, Mrpl15, Mrpl18, Mrpl21, Mrpl3, Mrps11, Mrps18a, Mrps2, Mrps22, Mrps33, Mrs2, Msl3, Mta2, Mtch1, Mtcp1, Mtfmt, Mtfp1, Mtfr1l, Mthfsd, Mtif3, Mtmr10, Mtmr6, Mtpap,
Mtr, Mul1, Mx2, Mxd1, Mycbpap, Myh11, Myl12b, Mylip, Myo1e, Myo1f, Myo9b, Myzap, Naa20, Naa25, Naa38, Naa50, Nae1, Naf1, Naglu, Naip5, Naip7, Nanos1, Nap1l1, Napg, Nat10,
Natd1, Naxd, Naxe, Ncbp1, Nck1, Nck2, Nckipsd, Ncoa3, Nde1, Ndufa1, Ndufa12, Ndufa2, Ndufa3, Ndufa9, Ndufaf2, Ndufaf6, Ndufaf8, Ndufb10, Ndufb2, Ndufb5, Ndufb8, Ndufv2, Ndufv3, Neat1, Necap1,
Nedd1, Nek6, Nelfa, Nelfcd, Neu1, Nfatc2, Nrf1, Nfkbie, Nfu1, Nherf1, Nifk, Ninl, Nipsnap1, Nipsnap3b, Nit1, Nkiras2, Nme2, Nme3, Nme6, Nob1, Noc3l, Noc4l, Nol8, Nom1, Nop10,
Nop2, Nop9, Nploc4, Npm3, Nr2c1, Nrp2, Nsl1, Nsmce1, Nsun5, Nthl1, Nubp1, Nucb1, Nudc, Nudt14, Nudt21, Nup107, Nup133, Nup160, Nup188, Nup35, Nup37, Nup42, Nup88, Nup93, Nvl,
Nxf1, Nxpe3, Nxt2, Oga, Ogg1, Oip5os1, Ola1, Olfm4, Opa1, Id3, Orai3, Orc2, Orc5, Ormdl1, Osbpl11, Osbpl1a, Osbpl3, Osbpl7, Osgepl1, Osm, Ost4, Ostf1, Ostm1, Otud3, Otud6b,
Oxld1, Oxnad1, P4htm, Pa2g4, Pacrgl, Pafah1b3, Papolg, Park7, Parp1, Parp6, Parpbp, Pcid2, Pclaf, Pcnx1, Pcp4, Pcyt2, Pdcd1, Pdcd5, Pdcd7, Pde12, Pdha1, Pdhb, Pdhx, Pdia3, Pdia4,
Pdk3, Pdlim1, Pdlim7, Pdp2, Pdpr, Pdrg1, Pdss1, Pdss2, Pdxdc1, Pdxk-ps, Pdzd4, Pecr, Pepd, Per1, Pex19, Pex3, Pex6, Pfas, Pgam1, Pgam5, Pgap1, Pgap3, Pgbd1, Pgghg, Pggt1b,
Pgm1, Pgm3, Pgs1, Phactr4, Phb1, Phf11a, Phf6, Pi4k2b, Pi4ka, Pigc, Pigk, Pigo, Pigq, Pigs, Pim3, Pip4k2c, Pip4p1, Pip4p2, Pip5k1a, Pip5k1c, Pithd1, Pitpna, Pitpnc1, Pkd2l2, Pkmyt1,
Pkp2, Pla2g12a, Plagl2, Plau, Plcg1, Plek2, Plekhb2, Plekhg3, Plekhh1, Plekho2, Plin2, Pllp, Plod1, Plpp6, Plxna3, Plxnb2, Plxnd1, Pmm2, Pnpla2, Pnpla3, Poc5, Pofut2, Pogk, Pola1, Pola2,
Polb, Poldip2, Pole4, Polg2, Poll, Polr1a, Polr1c, Polr1e, Polr2f, Polr2g, Polr2i, Polr2k, Polr3a, Polr3b, Polr3f, Polr3g, Polrmt, Pop1, Pop4, Pop7, Pot1a, Pot1b, Pou2af2, Ppcdc, Ppdpf,
Ppfia1, Ppfibp1, Ppif, Ppp1r12b, Ppp1r15a, Ppp1r2, Ppp1r7, Ppp4r3a, Ppp6c, Pqbp1, Prdm1, Prdm4, Prdx1, Prdx3, Prelid3a, Prim1, Primpol, Prkar1a, Prkci, Prkn, Prkra, Prmt2, Prmt2ip, Prmt5, Prmt9,
Prnp, Prodh, Prorsd1, Prpf18, Prpf19, Prpf40a, Prpsap2, Prrc1, Prss41, Psen1, Psip1, Psma2, Psma4, Psmb1, Psmb8, Psmb9, Psmc4, Psmd10, Psmd4, Psme2, Psme3, Psmf1, Psmg3, Pstk, Ptbp2,
Ptbp3, Ptcd1, Ptcd2, Tep1, Ptgr2, Ptgr3, Ptms, Ptpa, Ptpn6, Ptprs, Ptrh2, Pttg1, Pum2, Pus3, Pwp1, Pwwp2a, Pycr1, Qsox1, R3hcc1, R3hcc1l, R3hdm4, Rab10, Rab11fip1, Rab2b, Rab3gap2,
Rab5a, Rabepk, Rabl2, Rad50, Rad51c, Rad54b, Rad54l2, Rad9a, Rae1, Rai1, Ralb, Raly, Ran, Rasa2, Rasa3, Rbm12, Rbm17, Rbm28, Rbm39, Rbm42, Rbm5, Rbx1, Rc3h2, Rce1, Rcsd1,
Recql, Recql4, Reep2, Rell1, Renbp, Repin1, Rer1, Retreg1, Retreg2, Rev3l, Rex1bd, Rfk, Rgcc, Rgp1, Rhbdd3, Rhbdl3, Rhobtb2, Rhof, Rigi, Rilpl1, Rimkla, Rint1, Ripk2, Rlim, Rmdn3,
Rmi2, Rmnd1, Rnaseh2a, Rnaseh2c, Rnaset2b, Rnf103, Rnf115, Rnf123, Rnf169, Rnf187, Rnf19a, Rnf216, Rnf25, Rnf4, Rnf41, Rnf8, Rngtt, Rnpc3, Rnpep, Rnps1, Rpap1, Rpf1, Rpl11, Rpl36, Rpl37a,
Rpl7a, Rprd1a, Rps10, Rps12, Rps15, Rps20, Rps24, Rps6, Rps6kc1, Rps7, Rps8, Rpsa, Rraga, Rras2, Rrm1, Rrm2b, Rsad1, Rsbn1l, Rsl1, Rsl1d1, Rsrc1, Rsrc2, Rtca, Rtcb, Rtel1,
Rufy1, Rufy2, Rundc1, Ruvbl1, S1pr2, Sack1d, Samd8, Samhd1, Samsn1, Samtor, Sar1b, Sarnp, Saxo2, Sbno2, Sc5d, Sclt1, Sco2, Scrib, Scyl1, Scyl2, Sdc4, Sdf2l1, Sdhaf4, Sdhb, Sdhc,
Sec13, Sec22b, Sec23ip, Sec61a2, Secisbp2l, Sel1l, Selenoh, Selenoi, Selenok, Selenom, Selenoo, Selenos, Sema7a, Sephs2, Sepsecs, Septin1, Serac1, Serf1, Serhl, Sertad3, Wbp4, Sf3a1, Sf3b1, Sf3b2, Sft2d2,
Sgpp1, Sh2b2, Sh3bgrl3, Sh3pxd2b, Sh3rf1, Sharpin, Shoc2, Sin3b, Sinhcaf, Sipa1, Sir2l1, Sirt7, Ska3, Skap2, Skic3, Skp2, Slc10a3, Slc12a4, Slc12a7, Slc15a4, Slc16a10, Slc16a2, Slc17a9, Rfc1, Dda1,
Slc25a10, Slc25a16, Slc25a20, Slc25a30, Slc25a36, Slc25a37, Slc25a4, Slc27a4, Slc29a3, Slc2a6, Slc2a8, Slc30a9, Slc31a1, Slc35a2, Slc35f6, Slc35g1, Slc35h1, Slc37a3, Slc38a10, Slc38a7, Slc39a1, Slc39a14, Slc39a6, Slc43a3, Slc44a2,
Slc48a1, Slc4a2, Slc4a8, Slc50a1, Rft1, Slc66a1, Slc68a1, Slc71a2, Slc7a4, Slc9a1, Slc9a8, Slc9b2, Slf2, Slfn2, Slfnlnc, Sltm, Slu7, Smad2, Smap2, Smarca2, Smarcd2, Smc1a, Smg5, Smg8, Smim11,
Smim13, Smim7, Smndc1, Smox, Smpd1, Smpd2, Smtn, Smug1, Snap23, Snapc1, Snapc5, Snd1, Snhg20, Snhg9, Snip1, Snn, Snrnp25, Snrnp27, Snrpb, Snu13, Snx11, Snx12, Snx16, Snx18, Snx22,
Snx29, Snx3, Snx6, Socs1, Sp100, Spaca9, Spag5, Spata1, Spata17, Spata33, Spc25, Specc1, Spef2, Spi1, Spout1, Sppl2b, Spryd4, Spsb1, Spsb2, Sptlc1, Sra1, Srfbp1, Srm, Srp14, Srpk1,
Ss18l1, Ssb, Ssbp1, Ssh1, Ssr1, St3gal1, St3gal5, Stambp, Stamos, Stard5, Stat1, Stil, Stk17b, Stk4, Stradb, Strip2, Stx2, Stx7, Stx8, Stxbp1, Stxbp4, Sub1, Sucla2, Sugp1, Sumf1,
Supt3, Surf1, Surf6, Susd1, Sv2a, Syf2, Syngr2, Synj2bp, Syp, Syvn1, T2, Taf12, Taf1b, Taf1c, Taf2, Tango2, Tars1, Tasl, Tax1bp3, Tbc1d10b, Tbc1d12, Tbc1d20, Tbc1d23, Tbc1d7, Tbc1d9b,
Tbca, Tbcb, Tbccd1, Tbcd, Tbk1, Tcaim, Tcea1, Tcea2, Tceanc, Tdp1, Tedc2, Tent2, Terf1, Terf2ip, Tesk1, Tet3, Tfcp2, Tfdp2, Tgfbrap1, Tgif2, Thada, Thap4, Thap6, Them4, Themis2,
Thoc5, Thop1, Thumpd1, Thyn1, Tifab, Tigar, Timm10, Timm10b, Timm17a, Timm29, Timm44, Tinf2, Tk2, Tkt, Tlr9, Tm2d1, Tm9sf2, Tmbim4, Tmem101, Tmem128, Tmem134, Tmem135, Tmem147, Tmem179b, Tmem18,
Tmem184c, Tmem186, Tmem191, Tmem192, Tmem201, Tmem208, Tmem219, Tmem220, Tmem223, Tmem230, Tmem234, Tmem260, Tmem35b, Tmem39b, Tmem42, Tmem44, Tmem64, Tmem94, Tmem9b, Tmod3, Tmsb15b1, Tmsb15l, Tmt1a, Tmub2, Tnf,
Tnfaip8l1, Tnfrsf11a, Tnfrsf12a, Tnfrsf22, Tnpo3, Tns3, Toe1, Tollip, Tomm22, Tomm40, Top1, Top3b, Tpcn1, Tpcn2, Tpra1, Tra2a, Traf2, Traf5, Traf6, Trap1, Trappc5, Trim21, Trim25, Trim27, Trim28,
Trim68, Trip13, Trir, Trit1, Trmt11, Trmt2a, Trmt61a, Trmu, Trp53, Trpm4, Trpm7, Tsc2, Tsen15, Tsen2, Tsen34, Tsga10, Tspan13, Tspan9, Tssc4, Tstd2, Ttk, Ttc39c, Ttc4, Ttl, Tubb3,
Tubd1, Tubg2, Tubgcp5, Tubgcp6, Tut1, Tvp23b, Twf1, Txndc17, Txnrd2, Tyw3, U05342, U2af1, Uap1l1, Uba2, Ubac1, Ubap1, Ubap2l, Ube2a, Ube2b, Ube2c, Ube2d-ps, Ube2w, Ubr7, Ubxn1, Ubxn2a,
Ubxn4, Ubxn6, Uck1, Ucp2, Uggt1, Ugp2, Uhmk1, Uhrf2, Unc119, Ung, Uqcc1, Uqcc2, Uqcc6, Uqcr11, Uqcrc1, Uqcrc2, Urb1, Urod, Usf1, Uso1, Usp10, Usp12, Usp19, Usp24, Usp36,
Usp4, Usp40, Usp48, Usp5, Utp14b, Utp15, Utp23, Vamp2, Vapb, Vash1, Vcpip1, Vdac3, Vegfa, Vgll4, Vhl, Vma22, Vps11, Vps13c, Vps16, Vps33a, Vps33b, Vps37b, Vps39, Vps41, Vps4a,
Vps51, Vps53, Vps54, Vta1, Washc4, Wbp1, Wdr11, Wdr18, Wdr20, Wdr24, Wdr47, Wdr54, Wdr55, Wdr59, Wdr5b, Wdr62, Wdr73, Wdr74, Wdr76, Wdr82, Wdr89, Wdr90, Wdr91, Wdsub1, Wfdc10,
Wipf2, Wiz, Xpa, Xpc, Xrcc2, Xrcc6, Xylt2, Yars1, Yif1b, Yipf3, Yipf5, Ylpm1, Ypel5, Yrdc, Ythdc2, Ythdf2, Ywhab, Zbed3, Zbtb26, Zbtb39, Zbtb48, Zcchc10, Zcchc2, Zcchc7, Zcchc8,
Zdhhc13, Zdhhc20, Zdhhc24, Zdhhc4, Zdhhc7, Zfp113, Zfp119a, Zfp119b, Zfp12, Zfp148, Zfp174, Zfp182, Zfp207, Zfp229, Zfp235, Zfp24, Zfp267, Zfp277, Zfp280c, Zfp281, Zfp322a, Zfp329, Zfp335, Zfp346, Zfp367,
Zfp384, Zfp39, Zfp398, Zfp414, Zfp420, Zfp445, Zfp449, Zfp456, Zfp457, Zfp472, Zfp512, Zfp53, Zfp54, Zfp551, Zfp568, Zfp58, Zfp580, Zfp593, Zfp597, Zfp607a, Zfp612, Zfp637, Zfp638, Zfp65, Zfp661,
Zfp688, Zfp69, Zfp691, Zfp7, Zfp709, Zfp715, Zfp747, Zfp747l1, Zfp763, Zfp764, Zfp784, Zfp786, Zfp808, Zfp827, Zfp850, Zfp862-ps, Zfp865, Zfp866, Zfp867, Zfp869, Zfp870, Zfp871, Zfp874b, Zfp882, Zfp91,
Zfp930, Zfp932, Zfp938, Zfp947, Zfp952, Zfp956, Zfp958, Zfp959, Zfp984, Zfpm1, Zfyve16, Zfyve26, Zkscan1, Zkscan14, Zkscan3, Zkscan8, Zmat1, Znhit2, Znhit3, Zscan26, Zscan29, Zswim3, Zup1, Zxdc, Zzz3
